Organism: Mus musculus
Source: miEAA, GO Annotations indirect mature

microRNAs (32):
mmu-miR-546 mmu-miR-3089-5p mmu-miR-3106-5p mmu-miR-339-5p mmu-miR-5135 mmu-miR-1199-5p mmu-miR-136-5p mmu-miR-9-5p mmu-miR-92a-2-5p mmu-miR-10a-5p mmu-miR-501-5p mmu-miR-292a-5p mmu-miR-717 mmu-miR-30e-5p mmu-miR-384-3p mmu-miR-511-5p mmu-miR-26a-5p mmu-miR-362-3p mmu-miR-298-5p mmu-miR-203-3p mmu-miR-297a-5p mmu-miR-709 mmu-miR-340-5p mmu-miR-290a-5p mmu-miR-804
mmu-miR-3097-3p mmu-miR-24-3p mmu-miR-10b-5p mmu-miR-1195 mmu-miR-17-5p mmu-miR-665-3p mmu-miR-329-3p

microRNA set: regulation of tumor necrosis factor-mediated signaling pathway (GO:0010803)
